Organism: Homo sapiens
Source: Enrichr library BioPlex 2017
Set type: proteins that physically interact with the named protein or belong to its complex
Resource: http://bioplex.hms.harvard.edu/

Genes (10):
AVIL CDC16 F9 HAVCR2 IL17RA ISLR OLFM4 PLAUR TPCN2 VWA5A

Set: DDX11L8
